Organism: Mus musculus
Source: miEAA, miRWalk GO mature

microRNAs (9):
- mmu-miR-124-3p
- mmu-miR-149-5p
- mmu-miR-15a-5p
- mmu-miR-181a-5p
- mmu-miR-181b-5p
- mmu-miR-301b-3p
- mmu-miR-362-5p
- mmu-miR-425-5p
- mmu-miR-541-5p

microRNA set: GO0042311 vasodilation
